# FELBAMATE

Organism: Homo sapiens
Source: DGIdb

Targets (12):
- CYP1A2 (cytochrome P450 family 1 subfamily A member 2): DTC
- CYP2C19 (cytochrome P450 family 2 subfamily C member 19): DTC, PharmGKB
- CYP2C9 (cytochrome P450 family 2 subfamily C member 9): DTC
- CYP2D6 (cytochrome P450 family 2 subfamily D member 6 (gene/pseudogene)): DTC
- CYP3A4 (cytochrome P450 family 3 subfamily A member 4): DTC, PharmGKB
- GRIN1 (glutamate ionotropic receptor NMDA type subunit 1): inhibitor; ChEMBL
- GRIN2A (glutamate ionotropic receptor NMDA type subunit 2A): inhibitor; ChEMBL, TEND, TdgClinicalTrial
- GRIN2B (glutamate ionotropic receptor NMDA type subunit 2B): inhibitor; ChEMBL, TEND, TdgClinicalTrial
- GRIN2C (glutamate ionotropic receptor NMDA type subunit 2C): inhibitor; ChEMBL
- GRIN2D (glutamate ionotropic receptor NMDA type subunit 2D): inhibitor; ChEMBL
- GRIN3A (glutamate ionotropic receptor NMDA type subunit 3A): inhibitor; ChEMBL, TEND, TdgClinicalTrial
- GRIN3B (glutamate ionotropic receptor NMDA type subunit 3B): inhibitor; ChEMBL
